Gene set: NEUROD1
Species: Homo sapiens
Database: Harmonizome dataset Pathway Commons Protein-Protein Interactions
Description: neuronal differentiation 1. This gene encodes a member of the NeuroD family of basic helix-loop-helix (bHLH) transcription factors. The protein forms heterodimers with other bHLH proteins and activates transcription of genes that contain a specific DNA sequence known as the E-box. It regulates expression of the insulin gene, and mutations in this gene result in type II diabetes mellitus. [provided by RefSeq, Jul 2008] (NCBI Entrez Gene Database, 4760)
Link: http://www.ncbi.nlm.nih.gov/gene/4760
Set type: interacting protein
Association: protein-protein associations from low-throughput or high-throughput protein-protein interaction data
Measurement: association by data aggregation

Genes (14):
- CALM1 (calmodulin 1)
- CCND1 (cyclin D1)
- DUSP3 (dual specificity phosphatase 3)
- EP300 (EP300 lysine acetyltransferase)
- HAP1 (huntingtin associated protein 1)
- HTT (huntingtin)
- MAFA (MAF bZIP transcription factor A)
- MAP3K10 (mitogen-activated protein kinase kinase kinase 10)
- NRF1 (nuclear respiratory factor 1)
- PDX1 (pancreatic and duodenal homeobox 1)
- PITX1 (paired like homeodomain 1)
- RREB1 (ras responsive element binding protein 1)
- SMARCA4 (SWI/SNF related BAF chromatin remodeling complex subunit ATPase 4)
- TCF4 (transcription factor 4)
